Organism: Homo sapiens
Source: DISEASES (Jensen lab), knowledge channel; confidence from 1 to 5

Genes annotated directly (1):
- SMARCAD1 (SNF2 related chromatin remodeling ATPase with DExD box 1): confidence 5, MedlinePlus

Term: adermatoglyphia
A skin disease characterized by lack of epidermal ridges on the fingers, toes, palms and soles that has material basis in heterozygous mutation in the SMARCAD1 gene on chromosome 4q22.3.
Identifier: DOID:0111357
Synonyms: absence of fingerprints; ADERM; ADG; congenital absence of fingerprints; immigration delay disease; isolated congenital adermatoglyphia
Parent terms: is a autosomal dominant disease; is a Genetic Skin Diseases
